# GO0002260 lymphocyte homeostasis

Organism: Homo sapiens
Source: miEAA, miRWalk GO mature

microRNAs (3):
hsa-miR-124-3p, hsa-miR-26b-5p, hsa-miR-30b-5p
